Organism: Homo sapiens
Source: Enrichr library Rare Diseases GeneRIF ARCHS4 Predictions
Set type: genes associated with a disease
Resource: https://www.ncbi.nlm.nih.gov/gene/about-generif

Genes (200):
ACSL1, ADA2, ADAM8, ADGRE2, ADGRE5, ADORA2A, ALOX5, AMPD3, ANXA11, AOAH, AP5B1, APOBR, AQP9, ARAP1, ARHGAP27, ARHGAP30, ARHGAP31, ARHGEF11, ARHGEF2, ARRB2, BCL3, BCL6, C5AR1, CCR1, CCR5,
CD4, CD68, CEBPB, CHMP4B, CHST11, CHST15, CSF1R, CSF2RB, CTSS, CTSZ, CYBB, CYTH1, CYTH4, DENND5A, DHX58, DOCK2, EFHD2, EHBP1L1, EHD1, ELF4, ELL, EMILIN2, FBRS, FCGRT, FGR,
FMNL1, FOSL2, FURIN, GAA, GAK, GBP2, GMIP, GNAI2, GPR84, GRAMD1A, GRINA, GRK2, GRN, HCK, HCLS1, HELZ2, HK3, HLA-A, ICAM1, IFNGR2, IGF2R, IL10RA, IL17RA, IL6R, ISY1-RAB43,
ITGAM, ITGAX, ITM2B, KLF13, LAMP1, LAPTM5, LCP1, LGALS9, LILRB1, LILRB2, LILRB3, LILRB4, LITAF, LRP10, LRRC25, LYN, MAN2B1, MAP3K3, MAPKAPK2, MCL1, MGAT1, MOB3C, MPEG1, MSN, MVP,
MX2, MYO1F, MYO9B, N4BP1, NADK, NBEAL2, NCF1, NCF1B, NCF2, NFAM1, NFKB1, NFKB2, NINJ1, NOD2, NPL, NUCB1, OGFR, OGFRL1, OSCAR, PARP10, PARP14, PFKFB3, PICALM, PIK3AP1, PIK3R5,
PILRA, PIM3, PLAUR, PLCB2, PLEKHM2, PLEKHO1, PLEKHO2, PPM1M, PPP1R18, PPP1R9B, PRKCD, PSAP, PTAFR, PTPRJ, RAB35, RAPGEF1, RELB, RELT, RHOG, RIN3, RIPK1, RNF19B, RPS6KA1, RXRA, SBNO2,
SECTM1, SIGLEC1, SIGLEC9, SIRPA, SLC15A3, SLC43A2, SMAP2, SOCS3, SPI1, SQOR, SRC, STAT6, STK40, STX11, STXBP2, SUN2, TAP1, TBC1D2B, TCIRG1, TEP1, TFE3, TGFB1, THEMIS2, TICAM1, TLN1,
TLR2, TLR4, TLR8, TMBIM1, TMEM127, TNFAIP2, TNFRSF14, TNFRSF1B, TNIP1, TOM1, TPP1, TRAF1, TRIM25, TYK2, TYMP, UNC93B1, VASP, VSIR, WAS, WDR81, WDTC1, WIPF1, ZC3H12A, ZNF710, ZYX

Gene list: Nguyen syndrome
